Organism: Rattus norvegicus
Source: Rat Genome Database disease ontology annotations
Evidence codes: ISO sequence orthology

Genes annotated directly (1):
- Fgf9 (fibroblast growth factor 9): ISO from CTD; ISO from OMIM; ISO from ClinVar PMID:19589401

Disease: multiple synostoses syndrome 3
A multiple synostoses syndrome that is characterized by multiple joint fusions, usually commencing in the hands, conductive deafness, and characteristic facial features, including a broad, tubular-shaped nose and a thin upper vermilion and that has material basis in heterozygous mutation in the FGF9 gene on chromosome 13q12.
Identifier: DOID:0081319
Synonyms: FGF9-RELATED CONDITION; SYNS3
Parent terms: is a multiple synostoses syndrome
